GO term: malate-aspartate shuttle
Species: Mus musculus
Database: Gene Ontology annotations
Description: The process of transferring reducing equivalents from NADH in the cytosol to the mitochondria via malate. Cytosolic aspartate aminotransferase converts aspartate to oxaloacetate, and cytosolic malate dehydrogenase uses NADH to convert oxaloacetate to malate in the cytosol; the malate-alpha-ketoglutarate carrier then transports the malate into the mitochondria where mitochondrial malate dehydrogenase uses NAD to convert malate back to oxaloacetate; the electrons on the reduced NADH are then available for use in the electron transport chain; mitochondrial aspartate aminotransferase converts oxaloacetate to aspartate, and the glutamate-aspartate carrier transports the aspartate back to the cytosol to complete the cycle.
Identifier: GO:0043490
Synonyms: malate aspartate shuttle; malate/aspartate shuttle; malate:aspartate shuttle
Parent terms: is a NAD+ metabolic process
Aspect: biological process
Evidence codes: IBA biological aspect of ancestor; IDA direct assay; IEA electronic annotation; IGI genetic interaction; IMP mutant phenotype; ISO sequence orthology; ISS sequence or structural similarity

Genes annotated directly (10):
- Got1 (glutamic-oxaloacetic transaminase 1, soluble): involved in, IMP PMID:37813964; IEA; ISO
- Got2 (glutamatic-oxaloacetic transaminase 2, mitochondrial): involved in, IMP PMID:34450065; IEA; ISO
- Mdh1 (malate dehydrogenase 1, NAD (soluble)): involved in, IMP PMID:32396938; IBA; IEA; ISO
- Mdh2 (malate dehydrogenase 2, NAD (mitochondrial)): involved in, IDA PMID:24134846; IEA; ISO
- Slc1a3 (solute carrier family 1 (glial high affinity glutamate transporter), member 3): involved in, ISO
- Slc25a11 (solute carrier family 25 (mitochondrial carrier oxoglutarate carrier), member 11): involved in, IMP PMID:31217581; IEA; ISO
- Slc25a12 (solute carrier family 25 (mitochondrial carrier, Aralar), member 12): acts upstream of or within, IMP (occurs in heart) PMID:17213189 | involved in, IMP PMID:15987682; IDA PMID:17213189; IGI with Slc25a13 PMID:36967723; ISS; 3 more
- Slc25a13 (solute carrier family 25 (mitochondrial carrier, adenine nucleotide translocator), member 13): acts upstream of or within, IMP (occurs in heart) PMID:17213189 | involved in, IBA; IEA; ISO
- Slc25a18 (solute carrier family 25 (mitochondrial carrier), member 18): involved in, IBA
- Slc25a22 (solute carrier family 25 (mitochondrial carrier, glutamate), member 22): involved in, IBA
